Organism: Homo sapiens
Source: Enrichr library Virus-Host PPI P-HIPSTer 2020
Set type: human proteins that interact, or are predicted to interact, with a virus or viral protein
Resource: http://phipster.org/

Genes (35):
APP, ARHGEF4, ATM, BAG3, C4BPB, CD46, CD55, CD8A, CFH, CFHR1, CFHR2, CFHR3, CFHR4, CFHR5, CSMD1, CSMD2, CSNK2A1, ELAVL1, EP300, FBLN7, FN1, GABBR1, GRB2, ICAM1, LILRB2,
NPM1, SELE, SELP, SRC, SRPX, STAT1, STAT3, SVEP1, VCAM1, VSTM2B

Gene set: Human rhinovirus A64 1C
